Organism: Bos taurus
Source: Gene Ontology annotations
Aspect: biological process
Evidence codes: IBA biological aspect of ancestor; IEA electronic annotation; ISS sequence or structural similarity

Genes annotated directly (6):
- GTPBP1 (GTP binding protein 1): involved in, ISS
- MOV10 (Mov10 RNA helicase): involved in, ISS
- PRR5L (proline rich 5 like): involved in, IEA; ISS
- ZC3H12A (zinc finger CCCH-type containing 12A): involved in, ISS; IEA
- ZC3HAV1 (zinc finger CCCH-type containing, antiviral 1): involved in, IBA; IEA
- ZFP36 (ZFP36 ring finger protein): involved in, IEA; ISS

Genes annotated directly: involved in, IEA (7):
- RC3H1 (ring finger and CCCH-type domains 1)
- METTL16 (methyltransferase 16, RNA N6-adenosine)
- ZFP36L1 (ZFP36 ring finger protein like 1)
- ZFP36L2 (ZFP36 ring finger protein like 2)
- CNOT1 (CCR4-NOT transcription complex subunit 1)
- PNPT1 (polyribonucleotide nucleotidyltransferase 1)
- CNOT7 (CCR4-NOT transcription complex subunit 7)

Further genes annotated to more specific terms (50):
- AGO2 (argonaute RISC catalytic component 2)
- AGO3 (argonaute RISC catalytic component 3)
- ALKBH5 (alkB homolog 5, RNA demethylase)
- CNOT3 (CCR4-NOT transcription complex subunit 3)
- CNOT9 (CCR4-NOT transcription complex subunit 9)
- CPEB3 (cytoplasmic polyadenylation element binding protein 3)
- DCP1A (decapping mRNA 1A)
- DCP1B (decapping mRNA 1B)
- DCP2 (decapping mRNA 2)
- DCPS (decapping enzyme, scavenger)
- DHX36 (DEAH-box helicase 36)
- DIS3L2 (DIS3 like 3'-5' exoribonuclease 2)
- DND1 (DND microRNA-mediated repression inhibitor 1)
- FTO (FTO alpha-ketoglutarate dependent dioxygenase)
- FXR1 (FMR1 autosomal homolog 1)
- GTSF1 (gametocyte specific factor 1)
- LSM1 (LSM1 homolog, mRNA degradation associated)
- METTL14 (methyltransferase 14, N6-adenosine-methyltransferase non-catalytic subunit)
- NANOS1 (nanos C2HC-type zinc finger 1)
- NANOS2 (nanos C2HC-type zinc finger 2)
- NANOS3 (nanos C2HC-type zinc finger 3)
- PABPC1 (poly(A) binding protein cytoplasmic 1)
- PABPN1L (PABPN1 like, cytoplasmic)
- PAN2 (poly(A) specific ribonuclease subunit PAN2)
- PAN3 (poly(A) specific ribonuclease subunit PAN3)
- PARN (poly(A)-specific ribonuclease)
- PATL1 (PAT1 homolog 1, processing body mRNA decay factor)
- PATL2 (PAT1 homolog 2)
- PDE12 (phosphodiesterase 12)
- PIWIL1 (piwi like RNA-mediated gene silencing 1)
- PIWIL2 (piwi like RNA-mediated gene silencing 2)
- PNLDC1 (PARN like ribonuclease domain containing exonuclease 1)
- PUM1 (pumilio RNA binding family member 1)
- QKI (QKI, KH domain containing RNA binding)
- RC3H2 (ring finger and CCCH-type domains 2)
- RIDA (reactive intermediate imine deaminase A homolog)
- ROCK1 (Rho associated coiled-coil containing protein kinase 1)
- SAMD4B (sterile alpha motif domain containing 4B)
- TARDBP (TAR DNA binding protein)
- TNRC6A (trinucleotide repeat containing adaptor 6A)
- TNRC6B (trinucleotide repeat containing adaptor 6B)
- TNRC6C (trinucleotide repeat containing adaptor 6C)
- TUT1 (terminal uridylyl transferase 1, U6 snRNA-specific)
- TUT4 (terminal uridylyl transferase 4)
- TUT7 (terminal uridylyl transferase 7)
- YTHDF1 (YTH N6-methyladenosine RNA binding protein F1)
- YTHDF2 (YTH N6-methyladenosine RNA binding protein F2)
- YTHDF3 (YTH N6-methyladenosine RNA binding protein F3)
- ZC3H12B (zinc finger CCCH-type containing 12B)
- ZC3H12D (zinc finger CCCH-type containing 12D)

GO term: positive regulation of mRNA catabolic process
Any process that increases the rate, frequency, or extent of a mRNA catabolic process, the chemical reactions and pathways resulting in the breakdown of RNA, ribonucleic acid, one of the two main type of nucleic acid, consisting of a long, unbranched macromolecule formed from ribonucleotides joined in 3',5'-phosphodiester linkage.
Identifier: GO:0061014
Parent terms: is a positive regulation of catabolic process; is a regulation of mRNA catabolic process; is a positive regulation of mRNA metabolic process
Regulates: positively regulates mRNA catabolic process
Child terms with annotated genes: positive regulation of nuclear-transcribed mRNA poly(A) tail shortening (9); mRNA destabilization (55); positive regulation of nuclear-transcribed mRNA catabolic process, deadenylation-dependent decay (11); positive regulation of deadenylation-independent decapping of nuclear-transcribed mRNA (1); negative regulation of 3'-UTR-mediated mRNA stabilization (3)
